Organism: Mus musculus
Source: Mouse Genome Informatics, Mammalian Phenotype annotations of single-gene genotypes

Genes whose perturbation gives this phenotype (4):
- Slfn14 (schlafen 14): Slfn14<em1Nvm>/Slfn14<+> PMID:33496736
- Son (Son DNA binding protein): Son<em1.1Bcgen>/Son<+> PMID:38290089
- Tmigd3 (transmembrane and immunoglobulin domain containing 3): Tmigd3<Tg(H2-K-CALR*)del52Shmd>/0 PMID:27807369
- Zfand2b (zinc finger, AN1 type domain 2B): Zfand2b<tm1Otin>/Zfand2b<tm1Otin> PMID:26692333

Phenotype: increased megakaryocyte-erythroid progenitor cell number
increase in the number of a progenitor cell committed to the megakaryocyte and erythroid lineages
Identifier: MP:0013704
Synonyms: increased CFU-EM number; increased CFU-MegE number; increased colony forming unit erythroid megakaryocyte number; increased Meg/E progenitor number; increased megakaryocyte/erythrocyte progenitor number; increased megakaryocyte/erythroid progenitor cell number
Parent terms: is a abnormal megakaryocyte-erythroid progenitor cell number
